microRNA set: PWP1
Species: Homo sapiens
Database: miEAA, miRTarBase mature

microRNAs (3):
- hsa-miR-1-3p
- hsa-miR-10a-5p
- hsa-miR-92b-3p
